# METTL9

Organism: Homo sapiens
Source: miEAA, NPInter mature

microRNAs (69):
- hsa-miR-219a-5p
- hsa-miR-140-3p
- hsa-miR-3180-3p
- hsa-miR-629-3p
- hsa-miR-219a-2-3p
- hsa-miR-548w
- hsa-miR-362-3p
- hsa-miR-543
- hsa-miR-185-3p
- hsa-miR-4251
- hsa-miR-760
- hsa-miR-361-3p
- hsa-miR-330-3p
- hsa-miR-32-3p
- hsa-miR-514b-3p
- hsa-miR-548b-3p
- hsa-miR-548d-3p
- hsa-miR-548h-5p
- hsa-miR-4326
- hsa-miR-514a-3p
- hsa-miR-631
- hsa-miR-199b-3p
- hsa-miR-1257
- hsa-miR-410-3p
- hsa-miR-23a-3p
- hsa-miR-548a-5p
- hsa-miR-103a-2-5p
- hsa-miR-548l
- hsa-miR-548j-5p
- hsa-miR-4500
- hsa-miR-107
- hsa-miR-657
- hsa-miR-4306
- hsa-miR-329-3p
- hsa-miR-367-3p
- hsa-miR-556-3p
- hsa-miR-23b-3p
- hsa-miR-1912-3p
- hsa-miR-4310
- hsa-miR-382-5p
- hsa-miR-488-3p
- hsa-miR-33b-3p
- hsa-miR-548k
- hsa-miR-141-3p
- hsa-miR-4458
- hsa-miR-617
- hsa-miR-3163
- hsa-miR-887-3p
- hsa-miR-490-3p
- hsa-miR-3130-3p
- hsa-miR-548i
- hsa-miR-33a-3p
- hsa-miR-494-3p
- hsa-miR-627-5p
- hsa-miR-186-3p
- hsa-miR-650
- hsa-miR-1252-5p
- hsa-miR-29b-2-5p
- hsa-miR-3148
- hsa-miR-3123
- hsa-miR-296-3p
- hsa-miR-4644
- hsa-miR-448
- hsa-miR-580-3p
- hsa-miR-584-5p
- hsa-miR-200a-3p
- hsa-miR-326
- hsa-miR-3121-3p
- hsa-miR-548c-3p
